Organism: Xenopus tropicalis
Source: Gene Ontology annotations
Aspect: biological process
Evidence codes: IBA biological aspect of ancestor; IEA electronic annotation

Genes annotated directly: acts upstream of or within, IEA | involved in, IBA (4):
- ncapd2 (non-SMC condensin I complex subunit D2)
- ncapd3 (non-SMC condensin II complex subunit D3)
- ncapg (non-SMC condensin I complex subunit G)
- ncaph (non-SMC condensin I complex subunit H)

Genes annotated directly: involved in, IBA (5):
phf13 akap8l nusap1 smc4 akap8

GO term: mitotic chromosome condensation
The cell cycle process in which chromatin structure is compacted prior to and during mitosis in eukaryotic cells.
Identifier: GO:0007076
Parent terms: is a chromosome condensation; is a mitotic cell cycle process; part of mitotic sister chromatid segregation
